Organism: Arabidopsis thaliana
Source: Gene Ontology annotations
Aspect: biological process
Evidence codes: IEA electronic annotation; IGI genetic interaction; IMP mutant phenotype

Genes annotated directly (7):
- ALE2 (Protein kinase superfamily protein): acts upstream of or within, IMP PMID:17376810
- BLH8 (BEL1-like homeodomain 8): acts upstream of or within, IGI with RPL PMID:15120075
- PXY (Leucine-rich repeat protein kinase family protein): involved in, IEA
- RPL (POX (plant homeobox) family protein): acts upstream of or within, IGI with BLH8 PMID:15120075
- SLOMO (F-box family protein): acts upstream of or within, IMP PMID:20139162
- TOP1ALPHA (DNA topoisomerase I alpha): acts upstream of or within, IMP PMID:12215507; IMP PMID:9477323
- XIP1 (Leucine-rich repeat transmembrane protein kinase family protein): involved in, IEA

Further genes annotated to more specific terms (110):
AT1G71090, AIL7, RPT2a, AIL6, AT3G14067, LBD16, HB-2, EXPA17, MBD9, PAPS1, AMT1;1, JAG, LBD29, CLE44, ATX1, NOXY2, AFO, CEG, AP2, AMT1;3, CLE41, D27, WOX11, CSN5A, AT5G66815,
NUB, PI, BOP1, ARF19, WUS, AIL5, TADA, CR4, LBD13, LRS1, EMS1, CLE42, BBX16, CLE16, MKK6, LAS, RLF, CYP71, ATMPK13, RPS10B, CLE17, AT5G01305, BRC1, LOX5, XBAT32,
AT2G42490, WOX12, NPH4, GN, KNAT2, PLP1, HEN2, CUC2, AT4G35910, AT5G43590, HEC2, LAX3, SEP3, SRD2, LACS2, SUP, NEK5, ASB1, BOP2, IAA8, BRI1, AT2G17500, HB51, AS1, BIG,
RR1, SKP2A, PCN, RPN10, LBD18, TIR1, AT3G03990, ROXY1, AtHB23, HEC3, CCD8, AGL79, PLP5, CCD7, AUX1, EFS, PIP5K2, ICK1, MYB37, HEN1, LOX1, CUC1, AP3, HEC1, CPD,
CYP711A1, EXPA14, ATXR2, HEN4, PMT5, NodGS, AT2G18480, AT4G37180, CYCA2;3, ASA1

GO term: plant organ formation
The process that gives rise to the plant organ. This process pertains to the initial formation of a structure from unspecified parts.
Identifier: GO:1905393
Parent terms: is a anatomical structure formation involved in morphogenesis
Child terms with annotated genes: lateral root formation (61); leaf formation (2); shoot axis formation (25); bract formation (3); floral organ formation (25); specification of plant organ identity (15)
